Organism: Caenorhabditis elegans
Source: WormBase anatomy annotations

Genes expressed here (4):
- egl-18 (Putative transcription factor egl-18): WBPaper00004833
- eor-1 (C2H2-type domain-containing protein;Zinc finger protein): WBPaper00040986
- elt-6 (Transcription factor elt-6): WBPaper00004833
- hcp-3 (Histone H3-like centromeric protein hcp-3): uncertain, WBPaper00005281

Structure: ABalpaaaaa
embryonic cell
Identifier: WBbt:0006436
Parent terms: is a embryonic cell
